microRNA set: Irgm1
Species: Mus musculus
Database: miEAA, miRTarBase mature

microRNAs (3):
- mmu-miR-883a-3p
- mmu-miR-3473c
- mmu-miR-883b-3p
